microRNA set: embryonic eye morphogenesis
Species: Homo sapiens
Database: miEAA, miRPathDB GO Biological process mature

microRNAs (10):
- hsa-miR-1-3p
- hsa-miR-10a-3p
- hsa-miR-181a-5p
- hsa-miR-200b-3p
- hsa-miR-200c-3p
- hsa-miR-223-3p
- hsa-miR-429
- hsa-miR-448
- hsa-miR-7-1-3p
- hsa-miR-98-3p
